ethinyl estradiol
Homo sapiens, DSigDB

Evidence: text mining of abstracts

Genes named with it (19):
- ABCC2 (ATP binding cassette subfamily C member 2): PMID 23146761, 20360302, 23077105, 23077105, 21528642, 21528642
- AKR1B1 (aldo-keto reductase family 1 member B): PMID 22133661, 21827855, 19897005, 22388882, 21388611, 21155614
- BBS9 (Bardet-Biedl syndrome 9): PMID 20707071, 24669708, 20213308, 21351455, 25025094, 24645527
- CDT1 (chromatin licensing and DNA replication factor 1): PMID 22543959, 20360302, 22527351, 24685904, 23064032, 23064032
- CYGB (cytoglobin): PMID 21204827, 20667605, 23064958, 22527351, 23064032
- CYP2B6 (cytochrome P450 family 2 subfamily B member 6): PMID 20211498, 20707407, 20417212, 24177577, 20594974, 23390854
- CYP2C8 (cytochrome P450 family 2 subfamily C member 8): PMID 22539680, 23642250, 22889864, 20417212, 23064958, 20594974
- DSG1 (desmoglein 1): PMID 20504105, 21740776, 24923685, 21418384, 21212911, 20839281
- EREG (epiregulin): PMID 20408532, 23457122, 19902185, 24752507, 20368127, 20060486
- ESR1 (estrogen receptor 1): PMID 20391140, 20595790, 24096037, 20408532, 20628019, 23457122
- ESR2 (estrogen receptor 2): PMID 20408532, 23457122, 24752507, 20615598, 22143972, 19897005
- F9 (coagulation factor IX): PMID 24923685, 21679006, 21721593, 24043457, 19330342, 21225090
- GGH (gamma-glutamyl hydrolase): PMID 21449786, 24751470, 22098528, 21493672, 21493672, 19840988
- HLP (hyperkeratosis lenticularis perstans): PMID 23570863, 24161160, 24161160, 22299599, 23748441, 23064958
- IGFBP1 (insulin like growth factor binding protein 1): PMID 20138177, 22098528, 19840988, 19840988, 20535640
- INS (insulin): PMID 22067767, 20213585, 22607658, 21173642, 20654754, 22473394
- PGR (progesterone receptor): PMID 24708211, 19897005, 20827248, 21335021, 23437846, 22325110
- SHBG (sex hormone binding globulin): PMID 22465116, 21417560, 22133661, 23320933, 23036478, 22018126
- SRPX (sushi repeat containing protein X-linked): PMID 20175591, 20659364, 20384388, 20063991, 22473394, 24569408
